Organism: Drosophila melanogaster
Source: FlyEnrichr library GO Biological Process GeneRIF Predicted zscore
Set type: genes predicted for the term from their co-expression with genes already linked to it

Genes (96):
- Acam (Androcam)
- achi (achintya)
- Ack (Activated Cdc42 kinase)
- ana1 (anastral spindle 1)
- Atf-2 (Activating transcription factor-2)
- ATP7 (ATP7)
- bb8 (big bubble 8)
- betaTub85D (beta-Tubulin at 85D)
- capu (cappuccino)
- Cdlc2 (Cytoplasmic dynein light chain 2)
- Cep135 (Centrosomal protein 135kDa)
- CG10298 (uncharacterized protein)
- CG14740 (uncharacterized protein)
- CG33791 (uncharacterized protein)
- chb (chromosome bows)
- cmb (combover)
- cnn (centrosomin)
- Cp110 (Centriolar coiled coil protein 110kDa)
- CSN1a (COP9 signalosome subunit 1a)
- Cul3 (Cullin 3)
- CYLD (Cylindromatosis)
- dany (distal antenna-young)
- Den1 (Deneddylase 1)
- Drp1 (Dynamin related protein 1)
- Duba (Deubiquitinating enzyme A)
- eIF4E3 (eukaryotic translation initiation factor 4E3)
- Erk7 (Extracellularly regulated kinase 7)
- exu (exuperantia)
- fab1 (fab1 kinase)
- Fancm (Fanconi anemia group M helicase)
- gish (gilgamesh)
- GstS1 (Glutathione S transferase S1)
- gukh (GUK-holder)
- heph (hephaestus)
- hmw (hemingway)
- Hsp60C (Heat shock protein 60C)
- HtrA2 (HTRA2-related serine protease)
- jar (jaguar)
- JIL-1 (JIL-1 kinase)
- Kank (kank)
- kat-60L1 (katanin p60-like 1)
- Kdm4B (Lysine demethylase 4B)
- Kebab (Kinetochore and EB1 associated basic protein)
- kermit (kermit)
- Klp59C (Kinesin-like protein at 59C)
- Klp59D (Kinesin-like protein at 59D)
- knon (knotted onions)
- Lasp (lasp)
- Lkb1 (Lkb1 kinase)
- lobo (lost boys)
- loqs (loquacious)
- MCPH1 (Microcephalin)
- mei-S332 (meiotic from via Salaria 332)
- mib2 (mind bomb 2)
- mil (milkah)
- Miro (Mitochondrial Rho)
- ms(3)K81 (male sterile (3) K81)
- Mst77F (Male-specific transcript 77F)
- mtsh (mitoshell)
- mud (mushroom body defect)
- neb (nebbish)
- Ntf-2r (Nuclear transport factor-2-related)
- orb2 (orb2)
- ord (orientation disruptor)
- park (parkin)
- Pcyt2 (Phosphocholine cytidylyltransferase 2)
- Pen (Pendulin)
- Pkd2 (Polycystic kidney disease 2)
- Prosalpha4T1 (Proteasome alpha4 subunit, Testis-specific 1)
- Prosalpha6T (Proteasome alpha6 subunit, Testis-specific)
- ProtB (Protamine B)
- Prx4 (Peroxiredoxin 4)
- Rhau (RHAU helicase)
- RhoGEF3 (Rho guanine nucleotide exchange factor 3)
- Root (Rootletin)
- SAK (Sak kinase)
- Snp (Snipper)
- Srpk79D (Serine-arginine protein kinase at 79D)
- Strip (Striatin interacting protein)
- tant (tantalus)
- tilB (touch insensitive larva B)
- tio (tiptop)
- toc (toucan)
- topi (matotopetli)
- Topors (Topoisomerase I-interacting protein)
- twin (twin)
- Ube3a (Ubiquitin protein ligase E3A)
- Ubi-p63E (Ubiquitin-63E)
- Ucp4C (Uncoupling protein 4C)
- Usp47 (Ubiquitin specific protease 47)
- vis (vismay)
- Vps8 (Vacuolar protein sorting 8)
- wash (washout)
- Wee1 (Wee1 kinase)
- YME1L (YME1 like ATPase)
- yuri (yuri gagarin)

Gene list: cilium movement (GO:0003341)
